# nephrosclerosis

Organism: Caenorhabditis elegans
Source: Alliance of Genome Resources disease annotations
Evidence codes: IEA electronic annotation

Hardening of the KIDNEY due to infiltration by fibrous connective tissue (FIBROSIS), usually caused by renovascular diseases or chronic HYPERTENSION. Nephrosclerosis leads to renal ISCHEMIA.

Associated genes (2):
- acn-1 (Inactive angiotensin-converting enzyme-related protein): implicated via orthology, IEA based on Ace (Rno) | marker via orthology, IEA based on ACE (Hsa), ACE2 (Hsa)
- mthf-1 (putative methylenetetrahydrofolate reductase (NADPH)): implicated via orthology, IEA based on MTHFR (Hsa)

Identifier: DOID:11664
Synonyms: Nephroscleroses; renal sclerosis
Parent terms: is a renal hypertension; is a kidney disease
